PD139344
Homo sapiens, Probes & Drugs

Targets (4):
- FAAH (fatty acid amide hydrolase): covalent; biochemical pActivity 7.33
- MGLL (monoglyceride lipase): cellular pActivity 6.47
- TRPA1 (transient receptor potential cation channel subfamily A member 1): cellular pActivity 4.99
- TRPV1 (transient receptor potential cation channel subfamily V member 1): cellular pActivity 5.01
